establishment of glial blood-brain barrier (GO:0060857)
Homo sapiens, miEAA, GO Annotations indirect mature

microRNAs (16):
- hsa-miR-1295b-5p
- hsa-miR-1912-3p
- hsa-miR-196a-3p
- hsa-miR-1972
- hsa-miR-3157-5p
- hsa-miR-335-5p
- hsa-miR-3688-5p
- hsa-miR-4690-3p
- hsa-miR-4693-3p
- hsa-miR-4717-5p
- hsa-miR-5685
- hsa-miR-6759-3p
- hsa-miR-6761-5p
- hsa-miR-6768-5p
- hsa-miR-6814-5p
- hsa-miR-6830-5p
